Compound: sulfaphenazole
Species: Homo sapiens
Database: DSigDB
Evidence: ChEMBL activity

Targets (7):
- CYP1A2 (cytochrome P450 family 1 subfamily A member 2)
- CYP2C19 (cytochrome P450 family 2 subfamily C member 19)
- CYP2C9 (cytochrome P450 family 2 subfamily C member 9): AC50 50.12 nM; Potency 398.1 nM; Potency 50.1 nM; AC50 398.11 nM
- CYP2D6 (cytochrome P450 family 2 subfamily D member 6 (gene/pseudogene))
- CYP3A4 (cytochrome P450 family 3 subfamily A member 4): AC50 7943.28 nM; AC50 3162.28 nM; Potency 125.9 nM; Potency 3162.3 nM
- HSD17B10 (hydroxysteroid 17-beta dehydrogenase 10): Potency 10000.0 nM
- NFKB1 (nuclear factor kappa B subunit 1): Potency 7079.5 nM
